Gene list: NCAPH
Species: Homo sapiens
Database: Harmonizome dataset Pathway Commons Protein-Protein Interactions
Description: non-SMC condensin I complex, subunit H. This gene encodes a member of the barr gene family and a regulatory subunit of the condensin complex. This complex is required for the conversion of interphase chromatin into condensed chromosomes. The protein encoded by this gene is associated with mitotic chromosomes, except during the early phase of chromosome condensation. During interphase, the protein has a distinct punctate nucleolar localization. Alternatively spliced transcript variants encoding different proteins have been described. [provided by RefSeq, Jul 2013] (NCBI Entrez Gene Database, 23397)
Link: http://www.ncbi.nlm.nih.gov/gene/23397
Set type: interacting protein
Association: protein-protein associations from low-throughput or high-throughput protein-protein interaction data
Measurement: association by data aggregation

Genes (712):
ABCF1, ABCF3, ACIN1, ACTB, ACTL6A, ACTR1A, ACTR2, ADNP, AFG2A, AFG2B, AHNAK, AKAP8, ANAPC1, ANAPC2, ANAPC7, ANLN, ANXA11, ANXA7, AP1B1, AP3B1, APBB1IP, API5, AQR, ARAP1, ARCN1,
ARF4, ARF5, ARFGEF2, ARFIP1, ARGLU1, ARHGEF1, ARHGEF2, ARID1A, ATM, ATR, ATRX, AURKA, AURKB, BABAM1, BAZ1A, BCAS2, BCL7C, BCLAF1, BID, BLM, BRD2, BRD4, BRD7, BRD8, BRIX1,
BTAF1, BUB1, BUB1B, BUB3, BZW1, BZW2, CAND1, CAPG, CAPZA1, CARD10, CCNB1, CCNB2, CCNT1, CCT2, CCT3, CCT4, CCT5, CCT6A, CCT7, CCT8, CDC16, CDC20, CDC23, CDC27, CDC5L,
CDC73, CDK1, CDK12, CDK2, CDK3, CDK9, CDKN2AIP, CHD1L, CHD3, CHD4, CHD7, CHD8, CHEK1, CHERP, CKAP5, CLASP1, CLINT1, CLP1, CNOT1, CNOT10, CNOT12, CNOT3, COPA, COPB1, COPB2,
COPG1, COPG2, COPS3, COPS5, COPS6, CPNE3, CPSF1, CPSF2, CPSF3, CPSF4, CPSF7, CSE1L, CSK, CSNK2A1, CSNK2A2, CSNK2B, CSTF3, CTNNA1, CTNND1, CTTN, CUL1, CWC15, DCTN1, DCTN2, DDB1,
DDX1, DDX17, DDX19A, DDX19B, DDX21, DDX23, DDX39A, DDX39B, DDX3X, DDX41, DDX42, DDX46, DDX47, DDX5, DDX6, DEPDC7, DHX15, DHX8, DHX9, DIAPH1, DIAPH3, DIDO1, DMAP1, DNAJA1, DNAJC13,
DNM1L, DNM2, DOCK1, DOCK2, DOCK5, DOCK8, DPF2, DRG1, DSP, DTYMK, DYNC1H1, DYNC1LI1, DYNC1LI2, EBNA1BP2, ECT2, EDC4, EEF1A1, EEFSEC, EFTUD2, EHD1, EHD4, EHMT1, EIF2B4, EIF2D, EIF2S1,
EIF2S2, EIF2S3, EIF3B, EIF3E, EIF3G, EIF3H, EIF3I, EIF3L, EIF4A1, EIF4A2, EIF4A3, EIF4G2, EIF5B, ELAVL1, ELF2, ELP1, ENAH, EPB41L3, EPPK1, EPS8L2, ERAL1, ERCC1, ERCC6L, ETF1, ETV6,
EWSR1, EXOC1, EXOC2, EXOC3, EXOC4, EXOC5, EXOC7, EXOSC10, EXOSC6, FAF1, FANCD2, FANCI, FASN, FEN1, FERMT1, FHOD1, FIP1L1, FUBP1, FUS, FYTTD1, G3BP2, GAPDH, GATAD2A, GATAD2B, GBF1,
GCN1, GEMIN4, GEMIN6, GMPS, GNA14, GNAS, GNB3, GOLGB1, GPS2, GSDME, GSPT1, GSTK1, GTF2I, GTF3C1, GTF3C2, GTF3C3, GTF3C4, GTF3C5, GTPBP1, GTPBP4, GULP1, H2AC20, H2AZ1, HAUS7, HBS1L,
HDAC1, HDAC2, HDLBP, HECTD3, HELLS, HIC2, HIP1R, HIRA, HLTF, HNRNPA0, HNRNPA1, HNRNPA2B1, HNRNPA3, HNRNPAB, HNRNPC, HNRNPD, HNRNPF, HNRNPH1, HNRNPK, HNRNPM, HNRNPR, HNRNPU, HSP90AA1, HSP90AB1, HSP90B1,
HSPA12A, HSPA5, HSPA6, HSPA8, HSPB1, HSPD1, HTATSF1, HUWE1, IK, ILF2, ILF3, ILK, INTS1, INTS12, INTS13, INTS3, INTS6, INTS8, IPO5, IPO7, IPO9, IQGAP1, ITPK1, KANSL1, KDM1A,
KHDRBS1, KIF11, KIF21A, KIF27, KIF2C, KIF4A, KIFBP, KMT2D, KNL1, KPNA1, KPNA2, KPNB1, KTI12, LAS1L, LDLRAP1, LENG9, LIMS1, LMNA, LMNB1, LMO7, LRRC1, LRRC40, LRRC47, LRWD1, LUC7L2,
MACF1, MAD1L1, MAGED2, MAGEE2, MAP2K2, MAP2K3, MAP2K4, MAP2K7, MAP7, MARK2, MATR3, MBD3, MDN1, MED12, MED12L, MED16, MED4, MELK, METTL13, MLH1, MLKL, MORF4L1, MORF4L2, MPP2, MRE11,
MSH2, MSH6, MTA2, MTA3, MTREX, MVP, MYBBP1A, MYH9, MYO15B, NACC1, NAT10, NBN, NCAPD2, NCAPG, NCOR1, NCOR2, NDC80, NELFB, NELFCD, NF1, NFIC, NFKB2, NIBAN2, NIPBL, NOLC1,
NONO, NPM1, NR2C2, NR2F2, NR2F6, NRG1, NSF, NSUN5, NUCLEOLIN, NUDC, NUDT21, NUF2, NUP107, NUP153, NUP155, NUP37, NUP93, OLA1, ORC2, ORC3, OXSR1, PABPC1, PABPN1, PAK1, PAK4,
PARP1, PARP4, PARVA, PARVB, PAXIP1, PBRM1, PCBP1, PCBP2, PCF11, PCNT, PDCD6IP, PDLIM7, PELO, PELP1, PFKM, PFKP, PHGDH, PICALM, PIK3R4, PKN2, PKP3, PLEC, PLK1, PLRG1, PNN,
POGZ, POLD1, POLE, POLR1C, POLR2A, POLR2E, POLR3D, POLR3E, PPFIA1, PPM1D, PPP1CA, PPP2R1A, PPP2R1B, PRCC, PRKAG1, PRKDC, PRP4K, PRPF19, PRPF3, PRPF40A, PRPF6, PRPF8, PSMC1, PSMC2, PSMC3,
PSMC4, PSMC5, PSMC6, PSMD1, PSMD11, PSMD12, PSMD13, PSMD2, PSMD3, PSTPIP2, PTBP1, PTBP2, PTBP3, PUF60, PUM1, PUM2, PURA, PWP1, RACGAP1, RAD18, RAD21, RAD50, RAE1, RALY, RANBP2,
RANGAP1, RAVER1, RBBP4, RBBP5, RBBP7, RBM10, RBM14, RBM15, RBM17, RBM39, RBM4, RBM45, RBM7, RBMX, RCOR1, RFC2, RFC3, RFC4, RFC5, RFX1, RFX5, RIF1, RING1, RIOK1, RNF130,
RNF17, RNF2, RNF32-DT, ROCK2, RPL12, RPL13, RPL19, RPL22, RPL23A, RPL24, RPL3, RPL31, RPL36, RPL4, RPL7A, RPL8, RPLP0, RPS13, RPS14, RPS18, RPS19, RPS25, RPS3, RPS6KA4, RPS6KB2,
RTCB, RUVBL1, RUVBL2, RXRB, SART1, SCAF8, SCRIB, SCYL2, SEC23A, SEC23B, SEC24C, SEC31B, SEH1L, SENP3, SEPTIN7, SEPTIN9, SETX, SF3A1, SF3A2, SF3A3, SF3B1, SF3B2, SF3B3, SF3B4, SFI1,
SFPQ, SHC1, SHOC2, SHROOM3, SIN3A, SMARCA2, SMARCA5, SMARCAD1, SMARCB1, SMARCC1, SMARCC2, SMARCD1, SMARCE1, SMC1A, SMC2, SMC3, SMC4, SMCHD1, SMN2, SNAPC4, SND1, SNRNP200, SNRNP40, SNRNP70, SNRPA,
SNRPA1, SNRPB2, SNRPD1, SNRPD3, SNRPE, SNUPN, SNW1, SNX12, SNX2, SPEN, SPTAN1, SPTBN1, SQSTM1, SREK1, SRP19, SRP54, SRP68, SRP72, SRRM1, SRRM2, SRSF1, SRSF11, SRSF2, SRSF3, SRSF4,
SRSF5, SRSF6, SRSF7, SSUH2, STAB1, STAG1, STAG2, STAT3, STK24, SUGT1, SUMO1, SUMO2, SUPT16H, SUPV3L1, SYMPK, SYNCRIP, TAF12, TAF15, TAF5L, TAF9, TANC2, TAOK1, TARDBP, TBL1XR1, TCP1,
THAP1, THOC1, THOC2, THRAP3, TIAL1, TLN1, TLN2, TMOD3, TMPO, TNFAIP2, TNPO1, TOX4, TPR, TPX2, TRAP1, TRIM21, TRIM28, TRIP12, TRIP13, TRMT1L, TRRAP, TRUB1, TSG101, TTK, TUBA1C,
TUBA3E, TUBA4A, TUBB, TUBB1, TUBB3, TUBB4B, TUBG1, TUBGCP2, TUBGCP3, TUBGCP4, TUFM, TWF1, U2AF1, U2AF2, U2SURP, UBA5, UBC, UBE2M, UBE2N, UBE2Q1, UBE2S, UBL4A, UBN1, UCHL5, UMPS,
UNC45A, UPF1, UPF2, USO1, USP10, USP24, USP39, USP48, VASP, VCP, VIM, VPS33A, VPS33B, VPS36, VPS51, VRK1, WAPL, WDR18, WDR33, WDR5, WIZ, WRNIP1, XPO5, XPO6, XRCC6,
XRN2, YBX3, YEATS4, YLPM1, YTHDC2, YWHAE, YY1, ZBTB7C, ZC3HC1, ZNF326, ZNF638, ZZEF1
